HP_HYPERMAGNESIURIA
Homo sapiens, MSigDB 2026.2.Hs, Human Phenotype Ontology

Hypermagnesiuria. An increased concentration of magnesium the urine. [HPO_CONTRIBUTOR:Eurenomics_fschaefer]

Exact source: HP:0012608

Members (5):
- CASR (calcium sensing receptor)
- CLDN16 (claudin 16)
- CLDN19 (claudin 19)
- GNA11 (G protein subunit alpha 11)
- RRAGD (Ras related GTP binding D)
